Organism: Mus musculus
Source: Mouse Genome Informatics, Mammalian Phenotype annotations of single-gene genotypes

Genes whose perturbation gives this phenotype (3):
- Apc (APC, WNT signaling pathway regulator): Apc<Min>/Apc<+> PMID:11215675
- Lats1 (large tumor suppressor): Lats1<tm1Tx>/Lats1<tm1Tx> PMID:9988269
- tp (taupe): tp/tp

Phenotype: absent nipple
absence of the erectile projection at the apex of the mammary gland where the lactiferous ducts open
Identifier: MP:0009733
Synonyms: absent papilla mammae; absent papilla of breast; absent teat; absent thele; absent thelium
Parent terms: is a abnormal nipple morphology
